Gene set: Panic Disorder
Species: Homo sapiens
Database: Enrichr library GeDiPNet 2023
Set type: genes associated with a disease
Resource: http://gedipnet.bicnirrh.res.in/

Genes (44):
- SNCA (synuclein alpha)
- SGCE (sarcoglycan epsilon)
- DRD2 (dopamine receptor D2)
- PINK1 (PTEN induced kinase 1)
- DLST (dihydrolipoamide S-succinyltransferase)
- SLC25A42 (solute carrier family 25 member 42)
- SGCZ (sarcoglycan zeta)
- LRRK2 (leucine rich repeat kinase 2)
- SDHB (succinate dehydrogenase complex iron sulfur subunit B)
- TOR1A (torsin family 1 member A)
- PRKN (parkin RBR E3 ubiquitin protein ligase)
- HTRA2 (HtrA serine peptidase 2)
- PARK7 (Parkinsonism associated deglycase)
- TP53 (tumor protein p53)
- ANO2 (anoctamin 2)
- KIF1B (kinesin family member 1B)
- RET (ret proto-oncogene)
- SDHC (succinate dehydrogenase complex subunit C)
- SDHD (succinate dehydrogenase complex subunit D)
- PODXL (podocalyxin like)
- SDK2 (sidekick cell adhesion molecule 2)
- PEPD (peptidase D)
- MAX (MYC associated transcriptional regulator X)
- CALCOCO1 (calcium binding and coiled-coil domain 1)
- INS (insulin)
- ADORA2A (adenosine A2a receptor)
- VHL (von Hippel-Lindau tumor suppressor)
- COMT (catechol-O-methyltransferase)
- TMEM127 (transmembrane protein 127)
- SPART (spartin)
- PKP1 (plakophilin 1)
- KCTD17 (potassium channel tetramerization domain containing 17)
- SDHAF2 (succinate dehydrogenase complex assembly factor 2)
- DNAJC6 (DnaJ heat shock protein family (Hsp40) member C6)
- FH (fumarate hydratase)
- CCKBR (cholecystokinin B receptor)
- PRDM11 (PR/SET domain 11)
- SDHA (succinate dehydrogenase complex flavoprotein subunit A)
- UCHL1 (ubiquitin C-terminal hydrolase L1)
- MDH2 (malate dehydrogenase 2)
- SLC25A11 (solute carrier family 25 member 11)
- CIZ1 (CDKN1A interacting zinc finger protein 1)
- ADRA2A (adrenoceptor alpha 2A)
- VPS13C (vacuolar protein sorting 13 homolog C)
